# P-body assembly

Organism: Xenopus tropicalis
Source: Gene Ontology annotations
Aspect: biological process
Evidence codes: IBA biological aspect of ancestor; ISS sequence or structural similarity

The aggregation, arrangement and bonding together of proteins and RNA molecules to form a cytoplasmic mRNA processing body.

Genes annotated directly (1):
- ddx6 (DEAD-box helicase 6): acts upstream of or within, ISS | involved in, IBA

Genes annotated directly: involved in, IBA (4):
- edc3 (enhancer of mRNA decapping 3)
- lsm4 (LSM4 homolog, U6 small nuclear RNA and mRNA degradation associated)
- lsm3 (LSM3 homolog, U6 small nuclear RNA and mRNA degradation associated)
- patl2 (protein associated with topoisomerase II homolog 2)

Identifier: GO:0033962
Synonyms: cytoplasmic mRNA processing body assembly; P body assembly
Parent terms: is a membraneless organelle assembly
